artery development (GO:0060840)
Danio rerio, FishEnrichr library GO Biological Process 2018

Set type: genes annotated to a Gene Ontology biological process

Genes (25):
sox18 tal1 plcg1 bmp10 tcf21 vegfaa ptprja hey2 foxe3 rbpjb cdkn1a sox7 calcrla gipc1 notch1b ptprjb.1 acvrl1 rbpja sema3aa meis1b kdrl nkx2 myo6a tnnt2a dll4
